neurodevelopmental disorder with speech impairment and dysmorphic facies
Homo sapiens, Alliance of Genome Resources disease annotations

A autosomal dominant intellectual developmental disorder characterized by developmental delay associated with mild to moderately impaired intellectual development or learning difficulties, behavioral or psychiatric abnormalities, and delayed speech and language acquisition that has material basis in heterozygous mutation in the SETD1A gene on chromosome 16p11.

Identifier: DOID:0070417
Synonyms: NEDSID
Parent terms: is a autosomal dominant intellectual developmental disorder; is a Facies; is a speech disorder
Evidence codes: IAGP association of genotype and phenotype; IEA electronic annotation

Associated genes (2):
- SETD1A (SET domain containing 1A, histone lysine methyltransferase): implicated via orthology, IEA based on Set1 (Dme) | implicated, IAGP
- SETD1B (SET domain containing 1B, histone lysine methyltransferase): implicated via orthology, IEA based on Set1 (Dme)
